Organism: Rattus norvegicus
Source: Gene Ontology annotations
Aspect: biological process
Evidence codes: ISO sequence orthology; ISS sequence or structural similarity

Genes annotated directly (2):
- Met (MET proto-oncogene, receptor tyrosine kinase): acts upstream of or within, ISO
- Tcp11l2 (t-complex 11 like 2): involved in, ISS

Further genes annotated to more specific terms (30):
Mstn, Parva, Aamp, Grb10, Six4, Thbs4, Plekho1, Enpp1, Arpc5, Ddit3, Bin3, Pdgfrb, Six1, Plau, Akirin1, Rock1, Prnp, Itgb3, Mir504, Itgb1bp1, Naca, Ccn3, Net1, Megf10, Zfp950l8,
Kcnn4, Anxa1, Smo, Ddr1, Plat

GO term: muscle cell migration
The orderly movement of a muscle cell from one site to another, often during the development of a multicellular organism.
Identifier: GO:0014812
Parent terms: is a cell migration
Child terms with annotated genes: smooth muscle cell migration (16); myoblast migration (14)
